Gene list: PMC3430588-1477-3155-10-16-S1.pdf-33-CPEB1 CPEB1
Species: Homo sapiens
Database: Enrichr library Rummagene transcription factors
Study: PMC3430588
Set type: gene sets mined from supplementary tables of open-access papers
Resource: https://rummagene.com/

Genes (21):
NIPSNAP1, ENG, GET3, AKT1S1, FSCN1, COPE, STARD4, ABCA7, MYORG, GNA11, RNF213, STPG1, NSFL1C, ATP6AP1, EIF3B, MPDU1, NFATC2IP, RBFOX2, NFKBIB, EPS8, POLRMT
